Thenalidine H1-Antihistamine Action
Rattus norvegicus, SMPDB, Enrichment Map gene sets

Identifier: SMP0062894
Note: members projected from human orthologs

Genes (7):
Gnaq, Gnb1, Hrh1, Itpr1, Nfkb1, Plcb1, Prkcb
